# chitin binding

Organism: Candidozyma auris
Source: Gene Ontology annotations
Aspect: molecular function
Evidence codes: IEA electronic annotation

Binding to chitin, a linear polysaccharide consisting of beta-(1->4)-linked N-acetyl-D-glucosamine residues.

Genes annotated directly (1):
- B9J08_002183: enables, IEA

Identifier: GO:0008061
Parent terms: is a carbohydrate derivative binding
